# negative regulation of rRNA processing (GO:2000233)

Organism: Rattus norvegicus
Source: miEAA, GO Annotations indirect mature

microRNAs (1):
- rno-miR-25-3p
